positive regulation of presynaptic cytosolic calcium concentration
Homo sapiens, Gene Ontology annotations

Any process that increases the concentration of calcium ions in the presynaptic cytosol.

Identifier: GO:0099533
Parent terms: is a positive regulation of cytosolic calcium ion concentration
Aspect: biological process
Evidence codes: ISS sequence or structural similarity

Genes annotated directly (1):
- CDK5 (cyclin dependent kinase 5): involved in, ISS (occurs in hippocampal neuron)
